Gene set: conjunctiva
Species: Homo sapiens
Database: Harmonizome dataset GeneRIF Biological Term Annotations
Description: The mucous membrane that lines the inner surface of the eyelids and is continued over the forepart of the eyeball. (BRENDA Tissue and Enzyme Source Ontology, BTO_0003415)
Set type: biological term
Association: gene-biological term associations from literature-supported statements describing functions of genes
Measurement: association by literature curation

Genes (35):
SMAD2, TGFB1, RPS6KB1, MKI67, SERPINB2, BCL2, DEFB4A, PRG4, FOXP3, TFF3, VEGFA, INSR, CX3CL1, PCNA, TRPV4, CD44, PTEN, MUC16, LACRT, TRPV1, SIRT1, TLR9, BAX, TFF1, HMMR,
PRDX2, IL1A, IL4, TNFSF10, TFF2, AOC3, AKT1, TP53, MYCBP, TRPV2
